# vestibulocochlear nerve disease

Organism: Homo sapiens
Source: Harmonizome dataset DISEASES Text-mining Gene-Disease Association Evidence Scores
Set type: disease
Association: gene-disease associations from automated text-mining of biomedical literature
Measurement: association by text-mining

Genes (23):
- BET1 (Bet1 golgi vesicular membrane trafficking protein)
- MCAT (malonyl-CoA-acyl carrier protein transacylase)
- FBXW2 (F-box and WD repeat domain containing 2)
- FEV (FEV transcription factor, ETS family member)
- KCNJ13 (potassium inwardly rectifying channel subfamily J member 13)
- HPN (hepsin)
- IFT122 (intraflagellar transport 122)
- BCS1L (BCS1 ubiquinol-cytochrome c reductase complex chaperone)
- NTRK1 (neurotrophic receptor tyrosine kinase 1)
- NDUFS7 (NADH:ubiquinone oxidoreductase core subunit S7)
- HRH1 (histamine receptor H1)
- TES (testin LIM domain protein)
- KMT2A (lysine methyltransferase 2A)
- CYGB (cytoglobin)
- DLL1 (delta like canonical Notch ligand 1)
- HTR3A (5-hydroxytryptamine receptor 3A)
- PER1 (period circadian regulator 1)
- LCK (LCK proto-oncogene, Src family tyrosine kinase)
- GDNF (glial cell derived neurotrophic factor)
- CD38 (CD38 molecule)
- CD40 (CD40 molecule)
- CD19 (CD19 molecule)
- CD68 (CD68 molecule)
